# cdk2ap1

Organism: Homo sapiens
Source: Harmonizome dataset GeneRIF Biological Term Annotations
Set type: biological term
Association: gene-biological term associations from literature-supported statements describing functions of genes
Measurement: association by literature curation

cyclin-dependent kinase 2 associated protein 1. The protein encoded by this gene is a cyclin-dependent kinase 2 (CDK2) -associated protein which is thought to negatively regulate CDK2 activity by sequestering monomeric CDK2, and targeting CDK2 for proteolysis. This protein was found to also interact with DNA polymerase alpha/primase and mediate the phosphorylation of the large p180 subunit, which suggests a regulatory role in DNA replication during the S-phase of the cell cycle. This protein also forms a core subunit of the nucleosome remodeling and histone deacetylation (NURD) complex that epigenetically regulates embryonic stem cell differentiation. This gene thus plays a role in both cell-cycle and epigenetic regulation. Alternative splicing results in multiple transcript variants encoding distinct isoforms. [provided by RefSeq, Jul 2012] (NCBI Entrez Gene Database, 8099)

Genes (7):
- BBC3 (BCL2 binding component 3)
- THEM4 (thioesterase superfamily member 4)
- BAD (BCL2 associated agonist of cell death)
- CAVIN3 (caveolae associated protein 3)
- NPM1 (nucleophosmin 1)
- CDK2AP1 (cyclin dependent kinase 2 associated protein 1)
- CAV1 (caveolin 1)
